# UBE2D3

Organism: Homo sapiens
Source: miEAA, NPInter precursor

microRNAs (11):
hsa-mir-137 hsa-mir-148a hsa-mir-148b hsa-mir-194-2 hsa-mir-196a-2 hsa-mir-210 hsa-mir-24-1 hsa-mir-320a hsa-mir-448 hsa-mir-6766 hsa-mir-6838
